Organism: Saccharomyces cerevisiae
Source: YeastEnrichr library PPI Hubs BioGRID 2018
Set type: interaction partners of the named gene

Genes (60):
RPL16A HSP82 RPS6A CCR4 GDT1 NAN1 RPS0A BMS1 ROK1 RRP7 IMP4 RPS4A UTP9 RPL3 KRR1 TMA108 MLP2 MAK21 CDC36 SBP1 DHR2 PWP2 NOP12 CBC2 RRP5
UTP6 MPP10 UTP22 HAS1 UTP13 TMA46 RPL4A UTP10 UBP10 RPA135 ENP1 NOP9 RPS3 UTP21 UTP4 RPC82 PIN3 UTP15 SMT3 DHH1 DIP2 RPS10B GIS2 NOC4 UTP8
RPS1B NOP56 NOP1 SSB1 PRP43 HMT1 SOF1 VAM6 NOP14 UTP7

Gene set: MRD1
